Organism: Mus musculus
Source: MSigDB 2026.2.Mm, Mammalian Phenotype Ontology

Members (6):
Aldh1l1, Aldh7a1, Dao, Pdxp, Slc25a32, Srr

Set: MP_INCREASED_SERINE_LEVEL
increase in the amount of serine, 2-amino-3-hydroxypropanoic acid, a non-essential alpha-amino acid that is alanine substituted at position 3 by a hydroxy group
Exact source: MP:0030691
